COP1 (COP1 E3 ubiquitin ligase)
Homo sapiens, TFLink, small-scale evidence

Targets (4):
- MMP1 (matrix metallopeptidase 1): inferred by curator [TRRUST]; PMID 29087512, 12615916
- CARD16 (caspase recruitment domain family member 16): inferred by curator [TRRUST]; PMID 20062082, 29087512
- PLAU (plasminogen activator, urokinase): inferred by curator [TRRUST]; PMID 29087512, 12615916
- COP1 (COP1 E3 ubiquitin ligase): inferred by curator [TRRUST]; PMID 20062082, 29087512
